Organism: Homo sapiens
Source: MSigDB 2026.2.Hs, GO biological process

Members (16):
- AKIRIN2 (akirin 2)
- DERL1 (derlin 1)
- UFD1 (ubiquitin recognition factor in ER associated degradation 1)
- DNAJB12 (DnaJ heat shock protein family (Hsp40) member B12)
- CUL3 (cullin 3)
- KLHL15 (kelch like family member 15)
- CAV1 (caveolin 1)
- RNF126 (ring finger protein 126)
- VCP (valosin containing protein)
- UBE2W (ubiquitin conjugating enzyme E2 W)
- UBR5 (ubiquitin protein ligase E3 component n-recognin 5)
- UBR4 (ubiquitin protein ligase E3 component n-recognin 4)
- DNAJB14 (DnaJ heat shock protein family (Hsp40) member B14)
- DNAJC18 (DnaJ heat shock protein family (Hsp40) member C18)
- STUB1 (STIP1 homology and U-box containing protein 1)
- ATXN3 (ataxin 3)

Gene list: GOBP_CELLULAR_RESPONSE_TO_MISFOLDED_PROTEIN
cellular response to misfolded protein
Exact source: GO:0071218
